patterned macular dystrophy 2
Rattus norvegicus, Alliance of Genome Resources disease annotations

A patterned macular dystrophy characterized by bilateral accumulation of pigmented or yellowish material at the level of the retinal pigment epithelium in lesions that resemble the wings of a butterfly that has material basis in heterozygous mutation in the CTNNA1 gene on chromosome 5q31.

Identifier: DOID:0060864
Synonyms: butterfly-shaped pigmentary macular dystrophy 2; butterfly-shaped pigmentary maculary dystrophy 2; MDPT2
Parent terms: is a patterned macular dystrophy
Evidence codes: IEA electronic annotation

Associated genes (1):
- Ctnna1 (catenin alpha 1): implicated via orthology, IEA based on CTNNA1 (Hsa)
